Curated Gene Ontology annotations of one organism
Evidence codes: ISS sequence or structural similarity

extracellular region (cellular component, GO:0005576)
- ORF2 (Pro-secreted protein ORF2): located in, ISS

host cell Golgi apparatus (cellular component, GO:0044177)
- ORF2: located in, ISS

host cell cytoplasm (cellular component, GO:0030430)
- ORF1 (Non-structural polyprotein pORF1): located in, ISS
- ORF2: located in, ISS

host cell endoplasmic reticulum (cellular component, GO:0044165)
- ORF2: located in, ISS

host cell endoplasmic reticulum membrane (cellular component, GO:0044167)
- ORF3 (Protein ORF3): located in, ISS

host cell nucleus (cellular component, GO:0042025)
- ORF2: located in, ISS

host cell plasma membrane (cellular component, GO:0020002)
- ORF3: located in, ISS

host cell surface (cellular component, GO:0044228)
- ORF2: located in, ISS

Organism: Hepatitis E virus (strain Mexico)
